EN2 (engrailed homeobox 2)
Homo sapiens, ChEA3 tissue library, urinary

Content: genes co-expressed with the factor in samples of this tissue

Co-expressed genes (300):
SP9, NKX2-5, ISL2, GATA4, SETD1A, BCOR, DLX2, NKX3-2, NPAS1, LBX1, FZD9, CDT1, CERS1, GBX1, DLX4, MAZ, POU4F1, GEMIN4, HOXD13, UBE2O, GTPBP3, MDC1, SLAIN1, ZNF689, ENTREP3,
DLX1, NKRF, PARP1, TCOF1, SLC35F1, DHX30, CDX2, RNF40, NPTX1, BRSK2, FOXB1, POLD1, DNAAF5, IGF2BP1, ENTR1, KCNC1, NEUROG2, LINC02693, CDC25A, DPYSL5, KCNB2, DHX37, PRRT4, LRFN1, EDC3,
TAF5L, KHSRP, FOXG1, NOC2L, RAC3, SMOC1, ZNF282, MYBBP1A, PELP1, MNX1, EPHA8, PLK1, HMX1, DIRAS1, ESPL1, MAPK8IP2, ADAM11, HASPIN, CRYGD, MCM2, EXO1, LHX2, ZNF768, DPF1, JPH3,
SMIM45, NUP188, HCFC1, RCC1, DEAF1, NCAPD3, SENP3, SSRP1, MEN1, WNT10B, PFAS, FOXRED2, MIEF1, CHAF1A, DHFR, FARSA, CDC45, KRI1, BARHL2, PDXP, CSK, FBXL19, PRMT5, TAF5, PRRC2A,
POLA2, MCM7, DCLRE1B, TWNK, XRCC3, FOXO3B, INCENP, E2F1, PITX3, ZIC2, CBX2, PRPF8, TP73, ARHGDIG, VGLL2, MRPL37, UTF1, BCORL1, GRK6, AARS2, TRAP1, CTPS1, HIC2, PRDM13, CKB,
RAD54L, SPEN, PUSL1, IGLVIVOR22-1, URB2, TARS2, RAVER1, CILP2, MTHFD1, MYBL2, NT5C3B, NLE1, HEY1, YDJC, UHRF1, C9orf40, KIF7, RADIL, TICRR, ORC1, SIMC1, SNAP47, NKX2-8, NPPC, AMH,
GTF3C4, MCM6, CDC7, PPP5C, NCDN, PRCC, USP39, NALF2, CHERP, TLX3, YARS1, RFC5, KRTAP19-1, DDX54, IPO4, RIMS4, WDR5, UBE2S, REEP2, PRMT2IP, NOP14, HROB, RFC2, TRIM9, DAXX,
CDK16, WRAP73, ELK1, TBC1D10B, VAX2, LRWD1, CFAP119, TMEM201, PPP4C, TBL3, RP11-251G23.2, FBL, PKMYT1, MCM4, DNAAF3, DTL, SNCB, COQ8A, TTLL12, RPA2, HIRA, KDM5C, CDCA5, NAA10, C1QBP,
PPRC1, MANEAL, TIMELESS, POLE3, LIN9, BYSL, TLE3, DNMT1, ZNF473, BORA, RBM10, UBL4B, AEN, INTS7, HIRIP3, ALX4, BLM, NUP205, GATAD2A, C19orf73, NUP133, CCDC86, HPRT1, ACTMAP, KATNB1,
AHRR, KRT18P17, ZNF777, BSN, WASF1, DHX33, SYT3, NKX2-4, ABCF2, ADAT3, IRAK1, RPS4X, SIGMAR1, MED24, NOC4L, CASKIN1, H2AX, CENPV, RP11-578F21.10, TIPIN, SCML2, DHX34, PPAN, BIRC5, LHX8,
ZC3H4, SF3A1, DUS3L, GTF3C1, GTSE1, RP11-424C20.2, RACK1, JPH1, USP1, CAD, PRR14, GPR27, SMG8, SMC1A, ALKAL1, AURKB, TXLNG, EEF2, MBD3, SUV39H1, TOMM40, FRAT2, POLR3A, GINS2, FEN1,
NABP2, POLR3H, NCAPH, SLC6A15, E2F2, MCM10, SNAPC4, ATF4P4, ARRB2, EFTUD2, NAT10, INTS14, POP7, ATP1A3, ZMYND19, MPP2, CSNK1E, MLST8, KCNJ11, ZNF764, HRK, PDCD2, PMPCA, NOP2, ARHGDIA
